Disease: congenital myopathy 8
Species: Rattus norvegicus
Database: Alliance of Genome Resources disease annotations
Description: A congenital myopathy that is characterized by hypotonia and delayed motor development apparent from infancy or childhood, resulting in difficulties walking or loss of ambulation within the first few decades and that has material basis in heterozygous mutation in the ACTN2 gene on chromosome 1q43. Heterozygous mutation in the ACTN2 gene can also cause distal myopathy-6 (MPD6), which shows later onset and is less severe.
Identifier: DOID:0081342
Synonyms: CMYO8; CMYP8; Congenital Myopathy with Structured Cores and Z-Line Abnormalities; MSCD; MULTIPLE STRUCTURED CORE DISEASE; MYOCOZ
Parent terms: is a autosomal dominant disease; is a congenital myopathy
Evidence codes: IEA electronic annotation

Associated genes (1):
- Actn2 (actinin alpha 2): implicated via orthology, IEA based on ACTN2 (Hsa)
